# respiratory chain complex III assembly

Organism: Homo sapiens
Source: Harmonizome dataset GO Biological Process Annotations 2023
Set type: biological process
Association: gene-biological process associations from curated gene annotations
Measurement: association by literature curation

The aggregation, arrangement and bonding together of a set of components to form the cytochrome bc(1) complex, a transmembrane lipoprotein complex that it catalyzes the reduction of cytochrome c by accepting reducing equivalents from Coenzyme Q, by the aggregation, arrangement and bonding together of its constituents. (Gene Ontology, GO_0017062)

Genes (12):
BCS1L, LYRM7, SLC25A33, STMP1, TTC19, UQCC1, UQCC2, UQCC3, UQCC4, UQCC5, UQCC6, UQCRFS1

Link: http://amigo.geneontology.org/amigo/term/GO_0017062
